Organism: Homo sapiens
Source: Probes & Drugs

Targets (5):
- PTGS1 (prostaglandin-endoperoxide synthase 1): biochemical pActivity 5.4
- TRPM7 (transient receptor potential cation channel subfamily M member 7): inhibitor
- CACNA1C (calcium voltage-gated channel subunit alpha1 C): cellular pActivity 4.01
- TRPA1 (transient receptor potential cation channel subfamily A member 1): cellular pActivity 4.78
- TRPV3 (transient receptor potential cation channel subfamily V member 3): activator

Compound: CARVACROL
